Organism: Gallus gallus
Source: Gene Ontology annotations
Aspect: biological process
Evidence codes: IEA electronic annotation

Genes annotated directly (1):
- UPF1 (UPF1, RNA helicase and ATPase): involved in, IEA

Further genes annotated to more specific terms (3):
DNA2 PCNA RTEL1

GO term: telomere maintenance via semi-conservative replication
The process in which telomeric DNA is synthesized semi-conservatively by the conventional replication machinery and telomeric accessory factors as part of cell cycle DNA replication.
Identifier: GO:0032201
Parent terms: is a telomere maintenance; is a cell cycle process; part of nuclear DNA replication
Child terms with annotated genes: mitotic telomere maintenance via semi-conservative replication (3)
